Organism: Mus musculus
Source: Alliance of Genome Resources disease annotations
Evidence codes: IEA electronic annotation

Associated genes (1):
- Il4 (interleukin 4): marker via orthology, IEA based on IL4 (Hsa)

Disease: toxocariasis
A parasitic helminthiasis infectious disease that involves zoonotic infection of humans by the larvae of Toxocara canis or Toxocara cati. The larvae invade multiple tissues like liver, heart, lungs, brain, muscle and eyes causing various symptoms including fever, anorexia, weight loss, cough, wheezing, rashes, hepatosplenomegaly, hypereosinophilia and ophthalmologic lesions.
Identifier: DOID:9790
Synonyms: infection by toxascaris; toxocara infection; toxocariases; visceral larva migrans; visceral larva migrans syndrome
Parent terms: is a heart disease; is a liver disease; is a eye disease; is a muscle tissue disease; is a lung disease; is a Ascaridida Infections; is a Larva Migrans; is a Animal Helminthiasis; is a brain disease
